# PMC6694122-41467 2019 11591 MOESM7 ESM.xlsx-a GATA2 R361 Subclone 4 DEGs-SubGene GATA2

Organism: Homo sapiens
Source: Enrichr library Rummagene transcription factors
Set type: gene sets mined from supplementary tables of open-access papers
Resource: https://rummagene.com/

Genes (574):
FAIM LPIN1 PPP3CC SAMD9L COMT EMP1 PPP6R1 RBCK1 VANGL1 PDCD6 MACC1 PBX3 HLA-DQA1 ARPC5 LILRA4 CPQ IQGAP2 PAFAH1B2 CHRFAM7A INPP5F VAMP3 RTL8C SDCBP CYTIP SH3GLB1
GNB1 GPR183 CISH PPFIBP1 GPR146 SEPTIN11 VNN1 ARHGAP45 MSRA GNG10 SDF4 PACSIN2 GGA1 TMEM60 NPTX2 JAML RPL24 HEXA THEM4 MAP4 PRKAG2 MLF2 HIF1A PTP4A3 DIDO1
NECAP2 ARPC2 DAXX PPP2R5A DCUN1D3 PTPRA NBDY PAFAH1B1 ANKRD44 CCDC107 TNFRSF1A SLC38A1 NR6A1 CIITA LPGAT1 ARHGAP17 CCDC97 ZEB1 MAMDC2 GOLPH3 ULK3 RAB2A PRKAA1 KRAS GAS7
APP UBE2L3 SHKBP1 TNFSF12-TNFSF13 TPM4 SLC35H1 VRK2 EMID1 NDFIP1 DNAAF9 CHRNA7 ARHGEF3 DNTTIP1 ANAPC16 P4HTM SERPING1 LILRA2 CSRP1 RNF126 PABIR1 MYADM CSF2RA BLCAP RGS19 DALRD3
CLIC4 ARHGAP30 DAB2 ICA1 PYM1 MAP3K11 SAYSD1 MAPKBP1 SEC31A VAMP2 CDC37 MINDY2 TSC22D3 CTSB WASHC2C GCH1 EGLN3 HNMT SYNJ2 MAPK1 RNF19A MSRB1 STAC3 LILRA3 UBE2Z
MPZL2 CHTF8 RABL2A SLC52A2 HIP1 STK10 BTK SH3TC1 APBB1IP LILRB2 TNFRSF21 REEP3 SNX10 TMEM71 SELENOP RXFP1 KLF3 PAQR8 NDUFV2 ORAI1 RAB11FIP1 TPM3 CDC42 RABL2B SOCS3
FAM219B TNFRSF18 DYNLT3 PNMA1 LILRA1 ELL2 RASA2 FGD4 SNX2 CYSTM1 CCT4 GNAI3 CAPN2 EMC10 OVCA2 VAT1 SLC35A5 TUBB6 CISD2 PJA2 KDELR1 RFX2 TOP2B SMIM29 ST6GALNAC4
GLUD2 LRRC63 RNF7 WDR35 TAPBP ABHD12 PIK3R5 TNFSF12 MARCHF7 DERPC ARHGAP27 MAVS COP1 CD4 P2RY14 PLP2 PRKCB UBE2A RIPOR2 RBMS1 NHERF1 AKAP11 SP3 FNTA OSTF1
THEMIS2 TRIOBP HEATR5B BNIP3L SHFL CYLD RNF14 ADD1 TMEM80 WAS SPAG9 PANK3 HOOK2 SPTBN1 SMIM14 BSCL2 ISCU IL6R LPXN AKIRIN2 CLEC3B HK1 PHYKPL SYK RNF103-CHMP3
FAM177A1 ADHFE1 GMFB TRIQK PPM1M IL17RC CASP8 RIMKLB SVIL HLF GUK1 SCPEP1 UBE2E2 GCA MILR1 SAMHD1 LTBR DUSP3 TMEM50B TIMM13 B3GALT4 TGFBR2 KPNA4 NDUFA10 RALA
LILRB1 GUCY1A1 TCN2 WDR49 TMEM14DP ELK3 PNPLA6 VPS26C TACC1 WASHC2A NIT2 DDX17 MGAT1 ITM2C PHF20 SETX SCN9A SSH2 MRPS18B CYTH1 CALM1 CRIP2 SPACA9 CCDC6 UBQLN2
DYNC1LI2 IL4R NABP1 CRYZ ADK LILRB5 CAPN12 UBE2D2 GPAT3 FEZ2 BCL7B HLA-DQA2 TSPAN2 COMMD7 GIMAP6 RELL1 FBXO34 FKBP1C SLC66A3 ACOT7 TMUB2 MBP GPS2 PTPRC HACD4
RNF2 CBY1 UCP2 CYP20A1 TM4SF1 CD44 MUS81 CAST IL17RE MOB3A SLC52A1 ATF7 PIM3 IQGAP1 CREB5 SMAD3 HSBP1 MGRN1 NUDT3 IRF2 DSTN GLT8D1 RNF125 ALOX5 GNAI2
AP1M1 ACADM ADGRE2 MYL6B SYNE3 PPCDC IMPDH1 IPO11 SLC2A6 PTGES3 RAB38 BAK1 IDS ZBTB38 VPS8 S100A10 TRPS1 DNAJB4 IRF2BPL SPOP TSEN34 PRR7 AHNAK AHR DAP
CD34 CPSF7 SLC25A43 ACTR2 RBPMS IFNGR1 PRPSAP1 DUSP22 IL1RAP OLIG1 ARF6 LMF2 CHMP3 EMB MYRF SMG5 UBE2D1 HEBP2 FHL1 HLA-DMB SLC7A6 CAP1 CBL HTATIP2 SELENOW
CMTM3 TMEM243 RPL35A RABIF PFDN1 TRIM47 VPS29 TNFRSF1B ATRAID RNF213 ROBO3 DOCK8 NDUFC1 IFT57 MAP7D1 TNFRSF4 SOCS2 HNRNPUL1 CD2AP DPH1 MTIF3 ADGRE5 GLUD1 TRAM1 DNMT3B
TMEM14C COASY SDHD USP4 PRMT2 TNS3 CAPN11 ZSCAN18 FKBP1A KHDRBS2 LPCAT4 LPP B3GNT5 JMJD1C GNPDA1 MAP2K3 RAB29 TMEM154 PEX11B CHRAC1 ZMYND11 CALCRL MED7 SAT1 PRR5L
PPP1CB EPDR1 ZNF467 POC1B AIDA SNX14 PTMS LRP10 ERGIC1 TOM1L1 KLF6 CRYL1 DYNC1H1 LILRA6 CD200 CD47 RPL29 RNF34 RPS6KA3 CALHM2 CAPZA1 LYN ATG5 FPGS SLC25A24
YWHAQ MCL1 STX7 MAN2B1 FAM241A ATP1B1 GMIP DOK1 PRXL2C ESYT2 RGS14 SDHC ADCY7 DRC8 ERI1 VIM DPYSL3 UBL3 ITGB1BP1 IAH1 PDE7B TGFBR1 IL10RB CCDC12 SMIM15
PCBP1 GIT2 PLEKHB2 STN1 PGM2L1 ARHGAP25 PTAR1 SCAMP2 SORT1 TANK RGP1 STON2 DOCK1 PCF11 ST6GALNAC6 PLEC ARL2BP PXN WDFY2 PGRMC1 GLIPR2 ACTR1B PRORP TMEM43 ANXA11
MAP2K1 GNPTAB SEMA4D DUSP18 CD109 IL27RA FIBP SNX20 SHISA5 RHBDD2 TCEAL3 NCF2 F11R PTPN6 TMEM14EP NEK6 KLF13 CLDND1 ATP2B1 ARPC1B ADRB2 CSK RTL8A CAMK1D AP2B1
CLN5 PTPN1 VSIR ERMP1 SFXN3 TMOD3 MRPS21 TCEAL5 ADAM17 TMEM14B FAR2 STARD3NL SDR39U1 DSC2 SLC50A1 NR3C1 PGS1 TRAF5 DHRS1 TLE5 NAAA SH3BP2 WASHC3 CEBPB MED10
RAC1 EHD2 SHARPIN TXNDC12 ETS1 CYSLTR1 SPATA20 FGR TINF2 LASP1 MLX DDHD1 ERC1 VPS26A MRPL34 RTL8B FRMD4B TMEM134 UBE2L5 HCK MTCH1 IRF1 FAM13A TRAF4

Study: PMC6694122
